# mRNA 5'-UTR binding

Organism: Mus musculus
Source: Gene Ontology annotations
Aspect: molecular function
Evidence codes: IBA biological aspect of ancestor; IDA direct assay; IEA electronic annotation; ISO sequence orthology; ISS sequence or structural similarity

Binding to an mRNA molecule at its 5' untranslated region.

Genes annotated directly (13):
- Ddx3x (DEAD box helicase 3, X-linked): enables, ISS; ISO
- Prrc2b (proline-rich coiled-coil 2B): enables, IDA PMID:37395402; IDA PMID:38507412
- Syncrip (synaptotagmin binding, cytoplasmic RNA interacting protein): enables, IBA; ISO
- Rngtt (RNA guanylyltransferase and 5'-phosphatase): enables, IDA (part of 7-methylguanosine mRNA capping) PMID:9371772
- Dhx36 (DEAH-box helicase 36): enables, ISS; IEA; ISO
- Rara (retinoic acid receptor, alpha): enables, ISO; IEA
- Nucleolin (nucleolin multifunctional protein): enables, IBA; IEA; ISO
- Larp6 (La ribonucleoprotein 6, translational regulator): enables, ISS; IEA; ISO
- Fmr1 (fragile X messenger ribonucleoprotein 1): enables, ISS; ISO
- Igf2bp2 (insulin-like growth factor 2 mRNA binding protein 2): enables, IDA PMID:25863250; ISS; IEA; ISO
- Celf1 (CUGBP, Elav-like family member 1): enables, IDA (occurs in neuroblast (sensu Vertebrata); has input Elavl4; has input Elavl4; has input Elavl4) PMID:32245946
- Prrc2a (proline-rich coiled-coil 2A): enables, IDA PMID:30514900
- Larp1 (La ribonucleoprotein 1, translational regulator): enables, ISS; IEA; ISO

Genes annotated directly: enables, ISO (4):
- Rpl41 (ribosomal protein L41)
- Rpl5 (ribosomal protein L5)
- Aco1 (aconitase 1)
- Rpl26 (ribosomal protein L26)

Genes annotated directly: enables, IEA; ISO (12):
- Rps13 (ribosomal protein S13)
- Gnl3 (guanine nucleotide binding protein nucleolar 3)
- Rps3a1 (ribosomal protein S3A1)
- Utp23 (UTP23 small subunit processome component)
- Shmt1 (serine hydroxymethyltransferase 1 (soluble))
- Rsl1d1 (ribosomal L1 domain containing 1)
- Rps7 (ribosomal protein S7)
- Igf2bp3 (insulin-like growth factor 2 mRNA binding protein 3)
- Cct5 (chaperonin containing TCP1 subunit 5)
- Rps14 (ribosomal protein S14)
- Igf2bp1 (insulin-like growth factor 2 mRNA binding protein 1)
- Myh10 (myosin, heavy polypeptide 10, non-muscle)

Identifier: GO:0048027
Synonyms: mRNA 5' UTR binding
Parent terms: is a mRNA binding
